mitochondrial complex IV deficiency nuclear type 1
Danio rerio, Alliance of Genome Resources disease annotations

A COX deficiency, benign infantile mitochondrial myopathy that has material basis in homozygous or compound heterozygous mutation in the SURF1 gene on chromosome 9q34.2.

Identifier: DOID:0070491
Synonyms: MC4DN1
Parent terms: is a autosomal recessive disease; is a COX deficiency, benign infantile mitochondrial myopathy
Evidence codes: IEA electronic annotation

Associated genes (1):
- surf1 (SURF1 cytochrome c oxidase assembly factor): implicated via orthology, IEA based on SURF1 (Hsa), Surf1 (Dme)
